Arctocephalus townsendi: curated Gene Ontology annotations
Source: UniProt-GOA
Evidence codes: ISS sequence or structural similarity

NADH dehydrogenase (ubiquinone) activity (molecular function, GO:0008137)
- MT-ND4L (NADH-ubiquinone oxidoreductase chain 4L): enables, ISS

mitochondrial inner membrane (cellular component, GO:0005743)
- MT-ND4L: located in, ISS

respiratory chain complex I (cellular component, GO:0045271)
- MT-ND4L: part of, ISS
